# MYB77 binding targets

Organism: Arabidopsis thaliana
Source: Plant Cistrome DAP-seq (O'Malley et al. 2016)
Assay: DAP-seq on PCR-amplified, unmethylated leaf genomic DNA
Peaks: 140
Target rule: peak summit from 1,000 bp upstream to 200 bp downstream of the gene start

Genes with a peak near their start (21):
AT1G35510, AT1G53633, AT1G75370, AT1G78470, AT2G01010, AT2G01020, AT2G01021, AT2G01023, AT2G08986, AT2G14710, AT2G14760, AT2G16586, AT2G36560, AT3G41979, AT3G51440, AT3G57890, AT3G59470, AT5G10340, CRK3, ESP, PUX4

Family: MYB
Product: myb domain protein 77
GEO sample: GSM1925472
